Organism: Homo sapiens
Source: Harmonizome dataset GeneRIF Biological Term Annotations
Set type: biological term
Association: gene-biological term associations from literature-supported statements describing functions of genes
Measurement: association by literature curation

Genes (287):
ABCG2, ACE, ACO2, ADA, ADCYAP1, ADCYAP1R1, ADIPOQ, ADORA1, ADORA2A, ADRB1, ADRB2, AGT, AGTR1, AHR, AKT1, ALOX5, AMH, ANGPT1, ANGPT2, APC, APP, AR, ARID3A, ARRB1, AVPR1A,
BAK1, BCL2, BDKRB1, BDKRB2, BIRC5, BMP2, BMP4, BMP6, BMP7, BST2, C1QTNF3, C5AR1, C5AR2, CALCA, CBY1, CCK, CCL26, CCL7, CCL8, CCR1, CCR2, CCR5, CCR8, CD14, CD200,
CD40LG, CD74, CDH1, CDH11, CDKN1A, CHEK1, CHRM3, CITED4, CNR1, CRHR1, CRHR2, CRISPLD2, CST3, CTNNB1, CX3CL1, CX3CR1, CXCL10, CXCL11, CXCL12, CXCL8, CXCR4, CYBB, CYP19A1, CYP2C9, CYP3A4,
CYSLTR1, DAND5, DDIT3, DEFB103B, DKK1, DKK3, DKK4, DNMT1, DPP4, DRAXIN, DRD2, DRD3, EDN1, EDNRA, EDNRB, EGFR, ELANE, ESR1, ESR2, F2R, FBXL19, FCGR3A, FKBP4, FKBP5, FLT1,
FLT3, FPR2, FRZB, FST, FSTL3, GCGR, GH1, GHR, GIP, GLI2, GNAI2, GNRHR, GREM1, GRIN2B, GTF2B, HACE1, HCRTR2, HDAC1, HGF, HHIP, HIF1A, HJV, HRH1, HTR1A, HTR2A,
HTR2C, ICAM3, IFNAR1, IFNB1, IFNG, IGH, IHH, IKBKB, IL10, IL10RA, IL11, IL13, IL15RA, IL17RC, IL17RD, IL18, IL18BP, IL1A, IL1B, IL1R1, IL1RN, IL20, IL21, IL23R, IL36A,
IL36B, IL36G, IL36RN, IL38, IL4, IL6, IL6ST, INHA, INHBA, INHBB, INHBC, INHBE, ITGAM, JAK2, JUN, KCNIP3, KDM1A, KDR, KPNA1, LIF, LPL, LRP5, LRP6, LY96, MAP2K6,
MAP2K7, MAPK14, MAPK3, MBL2, MC1R, MC4R, MCHR2, MDM2, MET, MIF, MIR125B1, MIR125B2, MIR199A1, MIR380, MMP9, MPO, MSR1, MST1R, MUC2, MUC5AC, NCOA2, NCOR1, NCOR2, NFKB1, NOD1,
NOD2, NOG, NOS3, NOX4, NPY2R, NR0B1, NR1H4, NR1I2, NR3C1, NR5A1, NRP1, NTRK1, OPRK1, OPRL1, OPRM1, OSM, OXER1, OXTR, P2RX3, P2RX7, P2RY1, P2RY12, P2RY14, P2RY4, PDGFB,
PDGFRB, PDX1, PHF20L1, PPARA, PPARG, PSD4, PTAFR, PTGES, PTGS2, PTX3, RAC1, RAC3, RAMP1, RELA, RORA, RPS19, SELP, SELPLG, SEMA3A, SFRP1, SGPP1, SHH, SIGMAR1, SLC26A3, SLC26A5,
SMO, SOCS3, SOD2, SOST, SOSTDC1, SPIN2B, STAT1, TACR1, TAS2R14, TBXA2R, TEK, TGFB1, TGFB2, THRB, TIE1, TLR4, TNF, TNFRSF11B, TNFRSF1A, TNFRSF8, TP53, TRIB3, TRPM8, TRPV1, VDR,
VEGFA, VIPR1, VKORC1, VSTM2L, VWF, WARS1, WDR5, WIF1, WNT1, WNT5A, XCR1, ZEB2

Gene set: antagonist
